# APC/C activator regulation between G1/S and early anaphase

Organism: Homo sapiens
Source: Enrichr library BioPlanet 2019
Set type: genes taking part in a curated pathway
Resource: https://tripod.nih.gov/bioplanet/

Genes (21):
CDC27 CDK2 FBXO5 ANAPC4 CDC23 UBE2D1 CCNB1 UBE2E1 ANAPC7 CDK1 ANAPC10 ANAPC2 ANAPC5 CDC20 CDC16 PLK1 CDC26 ANAPC1 FZR1 UBE2C ANAPC11
